Organism: Homo sapiens
Source: Probes & Drugs

Targets (11):
- HDAC6 (histone deacetylase 6): cellular pActivity 8.05
- HDAC11 (histone deacetylase 11): cellular pActivity 8.05
- HDAC1 (histone deacetylase 1): cellular pActivity 8.05
- HDAC5 (histone deacetylase 5): cellular pActivity 8.05
- HDAC8 (histone deacetylase 8): cellular pActivity 8.05
- HDAC7 (histone deacetylase 7): cellular pActivity 8.05
- HDAC4 (histone deacetylase 4): cellular pActivity 8.05
- HDAC2 (histone deacetylase 2): cellular pActivity 8.05
- HDAC3 (histone deacetylase 3): cellular pActivity 8.05
- HDAC9 (histone deacetylase 9): cellular pActivity 8.05
- HDAC10 (histone deacetylase 10): cellular pActivity 8.05

Compound: SelSA
